Organism: Candida parapsilosis CDC317
Source: Gene Ontology annotations
Aspect: biological process
Evidence codes: IEA electronic annotation

Genes annotated directly: acts upstream of or within, IEA (8):
- ALA1 (alanine--tRNA ligase)
- CPAR2_701050 (putative alanine--tRNA ligase)
- CPAR2_802340 (glutamate--tRNA ligase)
- FRS2 (phenylalanine--tRNA ligase subunit alpha)
- GLN4 (glutamine--tRNA ligase)
- GUS1 (glutamate--tRNA ligase)
- MSF1 (phenylalanine--tRNA ligase)
- THS1 (threonine--tRNA ligase)

Further genes annotated to more specific terms (26):
- CDC60 (leucine--tRNA ligase)
- CPAR2_107220 (aspartate--tRNA ligase)
- CPAR2_109290 (arginine--tRNA ligase)
- CPAR2_603160 (tyrosine--tRNA ligase)
- CPAR2_603540 (putative serine--tRNA ligase)
- CPAR2_703820 (proline--tRNA ligase)
- CPAR2_703840 (asparagine--tRNA ligase)
- CPAR2_801890 (cysteine--tRNA ligase)
- CPAR2_802020 (isoleucine--tRNA ligase)
- CPAR2_802990 (uncharacterized protein)
- CPAR2_803080 (uncharacterized protein)
- DED81 (asparagine--tRNA ligase)
- DPS1-1 (aspartate--tRNA ligase)
- GRS1 (glycine--tRNA ligase)
- ILS1 (isoleucine--tRNA ligase)
- KRS1 (lysine--tRNA ligase)
- MES1 (methionine--tRNA ligase)
- MSK1 (lysine--tRNA ligase)
- MSM1 (methionine--tRNA ligase)
- MST1 (threonine--tRNA ligase)
- MSW1 (tryptophan--tRNA ligase)
- NAM2 (leucine--tRNA ligase)
- SES1 (serine--tRNA ligase)
- TYS1 (tyrosine--tRNA ligase)
- VAS1 (valine--tRNA ligase)
- WRS1 (tryptophan--tRNA ligase)

GO term: tRNA aminoacylation
The chemical reactions and pathways by which the various amino acids become bonded to their corresponding tRNAs. The most common route for synthesis of aminoacyl tRNA is by the formation of an ester bond between the 3'-hydroxyl group of the most 3' adenosine of the tRNA and the alpha carboxylic acid group of an amino acid, usually catalyzed by the cognate aminoacyl-tRNA ligase. A given aminoacyl-tRNA ligase aminoacylates all species of an isoaccepting group of tRNA molecules.
Identifier: GO:0043039
Synonyms: aminoacyl-tRNA biosynthesis; aminoacyl-tRNA biosynthetic process; tRNA charging
Parent terms: is a tRNA metabolic process; is a amino acid activation
Child terms with annotated genes: tRNA aminoacylation for protein translation (31)
